Organism: Pseudomonas aeruginosa PAO1
Source: Gene Ontology annotations
Aspect: biological process
Evidence codes: IEA electronic annotation

Genes annotated directly (1):
- PA4425 (phosphoheptose isomerase): involved in, IEA

GO term: D-glycero-D-manno-heptose 7-phosphate biosynthetic process
The chemical reactions and pathways resulting in the formation of a D-glycero-D-manno-heptose 7-phosphate.
Identifier: GO:2001061
Synonyms: D-glycero-D-manno-heptose 7-phosphate biosynthesis
Parent terms: is a organophosphate biosynthetic process; is a carbohydrate derivative biosynthetic process; is a D-glycero-D-manno-heptose 7-phosphate metabolic process
